Transcription factor: ZNF133 (zinc finger protein 133)
Species: Homo sapiens
Database: ChEA3 tissue library, breast
Content: genes co-expressed with the factor in samples of this tissue

Co-expressed genes (300):
AGAP6, ZNF862, ZNF692, TTLL3, PILRB, APBB3, FAM156B, PLA2G4B, AGAP4, ANKS3, WASH2P, ENGASE, CDRT4, FHIP2B, KAT2A, YJU2B, ZNF337, ZBTB48, ECHDC2, CPT1B, THBS3, SPPL2B, NPIPB5, WASH6P, NPIPA1,
C1orf159, CCNL2, MAST2, TSPOAP1, LZTR1, DNAH1, TAFAZZIN, MAPK8IP3, RFNG, TNFRSF14, GABBR1, CCDC57, WASH7P, NISCH, CNKSR1, STK36, WASH3P, AP1G2, INTS11, MIB2, CHKB, PICK1, AC093838.4, CCDC191, PIDD1,
TNK2, GGA1, PLXNB1, NPIPB3, MYO15B, CUL9, D2HGDH, PPOX, ATAD3B, CLASRP, WASHC1, PCED1A, TUBGCP6, AGAP5, TMEM63A, DMPK, CAPN10, PTOV1, STAT6, DMAP1, VILL, SHFL, PPP1R12C, MICAL1, ZNF266,
TMEM259, TSC2, MZF1, CRACR2B, SNRNP70, FAM193B, IDUA, HSF4, MUM1, LENG8, TEPSIN, INTS3, SGSM2, ACADVL, NOXA1, CENPT, AMY2B, FAAP100, IFT172, MAP1LC3A, PNKP, AGAP9, ZMAT1, LMF1, ACAP3,
PPP6R2, PARP6, RP11-274B21.3, NEIL1, NEURL4, WDR90, TNFRSF25, CHKB-CPT1B, SLC25A29, MYL5, KRABD3, PKD1P6, WDR13, RTEL1-TNFRSF6B, AKAP17A, IP6K2, HDAC10, POLL, CCDC159, RHOT2, AHSA2P, CFAP44, HEXD, LMF2, CSAD,
ATG4B, GIGYF1, ZFTRAF1, RP11-231C14.4, AKAP8L, TRMT2A, FAHD2CP, SAPCD1, AGER, SYMPK, COL16A1, OBSCN, ZSCAN18, GSTM2, ZMIZ2, ARFGAP1, SLC27A1, TMEM86B, TMEM198B, IKBKB, TARBP1, CLK2, TMEM175, GRAMD1A, CCDC24,
RRP7BP, RNF215, CLCN7, HDAC7, TTC21A, TCIRG1, RBM6, MTMR9LP, DERL3, HDAC6, KIFC2, TYK2, IGSF9, NKTR, AC138969.4, ANO9, SAP25, ZNF767P, NRBP2, FBXO44, TBC1D17, ZNF205, ATP13A1, SZT2, ANKZF1,
RP11-949J7.8, GSDMD, ARHGAP33, FASTK, ABCA7, PKD1, TUBG2, RBCK1, HGS, FAM229A, SCNN1D, CEP131, JMJD7-PLA2G4B, ASPSCR1, RABEP2, RP4-800G7.2, WDR27, IRF3, SEMA6C, KANSL3, SRSF11, B4GALNT4, OFD1, ZNF775, RABL2A,
ANKRD10, ADCK5, FAM157A, CICP14, BICDL2, SGSM3, CRIPAK, CBLC, NOD1, SNAPC4, MTG1, COL27A1, NPIPA7, DHX34, PIGQ, FAAH, PNPLA7, DPH7, LIME1, ENKD1, MAU2, CAMTA2, ADAMTS13, ZNF444, CCDC40,
PPP1R16A, ADAMTS10, VPS9D1, PHKA2, FO538757.1, TAF1C, E4F1, ARHGAP8, TRMT1, TELO2, MAN2C1, TECPR1, CROCC, PLD2, RP11-514P8.6, PNISR, NME3, DENND6B, CC2D1A, POLM, HOOK2, RP11-1212A22.4, KMT2B, MROH1, URGCP,
VPS39, PRR22, STK25, SULT1A3, MIIP, ZNF83, RHBDF1, GOLGA2P5, ABCB8, LCAT, MEGF6, DRC3, DGKQ, MST1R, TRABD, DTX3, SIX5, UPK3BL1, ANKRD36C, NFATC4, ZNF251, GOLGA8A, PHRF1, SHC2, TRMU,
GBGT1, KDM4B, GLI4, WDR6, ZNF875, ARSA, MYO9B, RHPN1, PLA2G6, ARHGEF1, TMEM80, FCSK, ANO8, DPP7, EVL, KMT5C, RP11-974F13.5, CABIN1, ANKRD36B, CRELD1, ATP8A2P1, DNHD1, SLC25A28, AP000347.4, RASSF7
